Organism: Sus scrofa
Source: Gene Ontology annotations
Aspect: biological process
Evidence codes: IEA electronic annotation

Genes annotated directly (2):
- ABL1 (ABL proto-oncogene 1, non-receptor tyrosine kinase): involved in, IEA
- CCL19 (C-C motif chemokine ligand 19): involved in, IEA

GO term: positive regulation of phospholipase C/protein kinase C signal transduction
Any process that activates or increases the frequency, rate or extent of phospholipase C/protein kinase C signal transduction.
Identifier: GO:0141214
Synonyms: positive regulation of PLC/PKC signal transduction
Parent terms: is a positive regulation of intracellular signal transduction
Regulates: positively regulates phospholipase C/protein kinase C signal transduction
